GO term: allantoin catabolic process
Species: Xenopus laevis
Database: Gene Ontology annotations
Description: The chemical reactions and pathways resulting in the breakdown of allantoin, (2,5-dioxo-4-imidazolidinyl)urea.
Identifier: GO:0000256
Synonyms: allantoin assimilation; allantoin breakdown; allantoin catabolism; allantoin degradation
Parent terms: is a allantoin metabolic process; is a catabolic process
Aspect: biological process
Evidence codes: IEA electronic annotation

Genes annotated directly (2):
- allc.L (allantoicase L homeolog): acts upstream of or within, IEA
- XB5950266.L (allantoinase, mitochondrial-like L homeolog): acts upstream of or within, IEA
